# ZNF551 (zinc finger protein 551)

Organism: Homo sapiens
Source: ChEA3 tissue library, prostate
Content: genes co-expressed with the factor in samples of this tissue

Co-expressed genes (300):
ZNF549, ZNF586, ZNF587B, ZNF548, ZNF557, ZNF85, PHC3, ALMS1, ZNF37A, ZNF808, ZNF417, SENP5, ZNF721, ZNF562, ZNF616, RIF1, ZNF507, SHPRH, ZNF141, ZNF675, ZNF587, ZNF667, ATF7IP, ZNF611, ZNF493,
METTL8, CLASP2, ZNF850, RBM28, PPIP5K2, ZNF451, USF3, ZNF814, EXOSC6, TYW5, SMAD2, ZNF431, SLC60A2, ATAD2B, ZNF891, TEX9, INO80D, ZNF708, SCAF11, PUS7L, BRWD1, MBD5, CEP43, PMM2, ATXN3,
INTS6, ZNF506, ZNF33B, AFG2A, MPV17L, CENPC, FAM241A, ZNF26, ZNF544, ZNF621, TET2, SLC27A5, HLA-DQA1, ZNF382, B4GALNT2, KRABD5, ZFP14, TNRC6B, ARID1B, ARL17B, NOTCH2NLA, USP49, TIGD1, ZNF264, CRYBG3,
SENP6, RPP14, ZNF33A, POU5F2, ZNF519, N4BP2, ZNF483, ZNF268, ZNF124, ERVW-1, ZNF37BP, RAD51D, TVP23C, CCDC125, PLEKHA5, GK5, MED28, TMEM67, RGPD5, ATM, ZNF529, UBN2, MRE11, KATNAL2, PCBD2,
REV3L, ZNF347, SPC25, CTD-2245F17.3, ZNF8, RBM12B, ZNF829, ZNF674, CPLANE1, AC092881.1, NOPCHAP1, POC1B, AKR1B15, FAM221A, MTO1, ZNF283, RP11-1023L17.1, GCC2, CRYBB2P1, ZNF841, GPATCH2L, ZBTB25, TET1, HYCC2, ZNF440,
BPTF, ZNF546, PBOV1, GOLGA4, ZNF766, POLR2J3, ZNF280D, TMEM192, ZNF765, HOOK3, RP11-124L9.2, FGF13, ZNF793, ZNF445, RP11-10O17.1, AC073333.1, XRCC2, LTO1, CC2D2A, YAF2, CCDC66, MDM4, SLX4IP, ANKRD36, SMG1P1,
MAPKAPK5, ALG11, ANKLE1, ZNF480, POFUT3, CATSPER2, AGO3, FAM227A, RPAP2, FAM47E, FSIP2, NIBAN3, TTC3, NPIPB4, KIR3DX1, ZNF470, SPICE1, DYNAP, ACTR3C, WHAMMP3, AVL9, KLRD1, PDE12, REL, DLEU1,
TTC7B, ZNF160, DIAPH2, LRRTM2, CFLAR, RP11-646I6.3, N4BP2L2, CLN5, ZNF233, ABRAXAS1, PWWP2A, PCDHGA8, BAZ2B, SMG1, LRRK1, UTRN, ZNF577, LRP2BP, ZNF320, MGA, ZNF333, ZNF91, YLPM1, PAPPA, EFCAB13,
ZNF780B, ZNF17, CCDC122, MLYCD, MLH3, TSPAN10, SBF2, RP11-455G16.1, RP11-226E21.4, TPH2, LRRN3, LCLAT1, PFN1P2, ZNF552, NEDD4, ZNF773, DTWD1, ZNF790, PSMG4, ICA1L, SFXN2, CCSER1, RP11-551L14.4, HELB, RP11-274B21.1,
ZNF776, NKTR, SPDYE16, ZNF782, WTIP, DPY19L2P2, AMN1, ZBTB37, AL023806.1, SMG1P7, ZNF426, MMS22L, WDPCP, CNKSR3, GPLD1, ZKSCAN8, TCAF2, DDHD1, ZNF528, DNAH14, GIGYF2, NXNL2, HERC2P5, RP11-9J18.1, SPDYE3,
ACSM2A, KYNU, SYNJ2BP, BIRC6, LRCH3, PCNX4, ORC4, EIF2AK2, CYB5R5, RPS6KA5, BMS1P1, HYKK, LRRC37A3, ZDHHC15, FRK, ZRANB3, DMAC2L, CDK12, GOLGA2P5, ZBTB20, ZNF43, ZNF606, TOGARAM1, HERC2P8, PIKFYVE,
BCLAF3, ZNF70, C8orf34, KIAA0825, RGPD8, TERF1, AAK1, ZNF345, ZNF568, BBIP1, CYB5R4, ASPA, ZNF788P, CRLF3, PPP1R9A, OLA1P3, AL136097.1, ACOT11, MIPOL1, FAM186A, AC109486.1, PCDHGA6, ATP9B, TAS2R30, HLA-L
